Organism: Canis lupus familiaris
Source: Gene Ontology annotations
Aspect: biological process
Evidence codes: IBA biological aspect of ancestor; IEA electronic annotation

Genes annotated directly (2):
- ERCC4 (ERCC excision repair 4, endonuclease catalytic subunit): involved in, IBA; IEA
- XPA (XPA, DNA damage recognition and repair factor): involved in, IBA; IEA

GO term: nucleotide-excision repair involved in interstrand cross-link repair
Any nucleotide-excision repair that is involved in interstrand cross-link repair.
Identifier: GO:1901255
Synonyms: NER involved in ICL repair; NER involved in interstrand cross-link repair; nucleotide-excision repair involved in ICL repair
Parent terms: is a nucleotide-excision repair; part of interstrand cross-link repair
